Set: PMC4196925-pone.0109760.s005.xlsx-Supp Table 1 Genes In Immune mo-PHF1 Mod PHF1
Species: Homo sapiens
Database: Enrichr library Rummagene transcription factors
Study: PMC4196925
Set type: gene sets mined from supplementary tables of open-access papers
Resource: https://rummagene.com/

Genes (77):
YY1AP1, ASXL1, DXO, PRPF39, RANBP2, TBC1D32, TSPYL2, DMTF1, UNK, RASGRP2, STIM2, MAP9, CCL28, PRPF3, SLC25A45, ATF7IP2, DDX47, TP53BP1, TSPYL6, SLC38A1, LEMD3, ZNF670, ITPR3, EIF1AD, TUBGCP6,
ANKRD49, DENND11, CIRBP, CREBZF, ZNF507, SPICE1, BCL2L12, PLXNA3, MSTO1, CLEC2D, ZNF124, TAF1D, RBM48, PNISR, BBX, OFD1, RNF19A, PPIP5K1, KLC2, TUT4, GON4L, CNNM3, LMBR1L, MSI2, PPP3CC,
CTC1, DDX20, CDC42BPG, ZNF251, VAMP2, TCTN2, ERO1B, PHF1, MED17, RADX, RBPMS, IFT80, C1QTNF6, GARRE1, ANAPC1, ZDBF2, ZNF136, EPC1, SFSWAP, UBTF, KIAA1328, TSPYL1, EIF4A2, ARGLU1, COQ10A,
CENPV, WHAMM
